Organism: Macaca mulatta
Source: Gene Ontology annotations
Aspect: biological process
Further genes annotated only to more specific terms: 2636
Evidence codes: IBA biological aspect of ancestor; IEA electronic annotation

Genes annotated directly (2):
- MTURN (maturin, neural progenitor differentiation regulator homolog): involved in, IBA
- GNRH1 (gonadotropin releasing hormone 1): involved in, IBA

Genes annotated directly: involved in, IEA (15):
BMP7, CBL, CBLB, CBLC, GSG1L, ITSN1, LIF, LMO7, MADD, NEDD4, NEURL1, NRG1, OSM, PLK3, RPTOR

GO term: regulation of signaling
Any process that modulates the frequency, rate or extent of a signaling process.
Identifier: GO:0023051
Parent terms: is a regulation of biological process
Regulates: regulates signaling
Child terms with annotated genes: regulation of receptor recycling (16); regulation of signal transduction (2317); positive regulation of signaling (1268); negative regulation of signaling (1043); regulation of hormone secretion (132); regulation of Wnt protein secretion (4); regulation of trans-synaptic signaling (326)
